Organism: Homo sapiens
Source: DSigDB
Evidence: text mining of abstracts

Genes named with it (1):
- TNFRSF10B (TNF receptor superfamily member 10b): PMID 21468584, 22093622, 23258590, 23258590, 23258590

Compound: Stamycin
